GO term: FMN biosynthetic process
Species: Danio rerio
Database: Gene Ontology annotations
Description: The chemical reactions and pathways resulting in the formation of FMN, the oxidized form of flavin mononucleotide (riboflavin 5'-(dihydrogen phosphate)), which acts as a coenzyme for a number of oxidative enzymes including NADH dehydrogenase.
Identifier: GO:0009398
Synonyms: FMN anabolism; FMN biosynthesis; FMN formation; FMN synthesis
Parent terms: is a ribonucleoside monophosphate biosynthetic process; is a ribonucleotide biosynthetic process; is a flavin-containing compound biosynthetic process; is a FMN metabolic process
Aspect: biological process
Evidence codes: IBA biological aspect of ancestor; IEA electronic annotation

Genes annotated directly (1):
- rfk (riboflavin kinase): involved in, IEA; IBA
